GO term: secretion by cell
Species: Dictyostelium discoideum
Database: Gene Ontology annotations
Description: The controlled release of a substance by a cell.
Identifier: GO:0032940
Synonyms: cellular secretion
Parent terms: is a secretion; is a export from cell
Child terms with annotated genes: exocytosis (60); protein secretion (19)
Aspect: biological process
Evidence codes: IEA electronic annotation

Genes annotated directly (1):
- sec1 (Sec1-like family protein): involved in, IEA

Further genes annotated to more specific terms (73):
rabX, DDB_G0282861, rab11A, DDB_G0276319, arcB, DDB_G0286703, DDB_G0272999, DDB_G0279649, DDB_G0282977, DDB_G0272600, phgA, mgp2, DDB_G0274805, grpA, scrA, DDB_G0283855, syn1B, exoc1, DDB_G0279509, phg1a, rabV, cln5, exoc2, cpnA, rab8B,
syn1A, vwkA, DDB_G0283369, DDB_G0288569, tmem167, myoB, DDB_G0291161, DDB_G0273951, Dd5P4, exoc8, DDB_G0267948, rtoA, ctsD, proA, spiA, rab8A, aarA, DDB_G0289909, vacB, DDB_G0292878, gxcB, exoc7, mgp1, arcC, arpC,
p2xA, exoc5, vmp1, arcE, racH, DDB_G0272746, DDB_G0283355, exoc6, pldG, phg1b, arcA, apm3, exoc4, rabZ, proB, lvsB, vinA, exoc3, arcD, alrA, DDB_G0275889, nsfA, arpB
